Organism: Mus musculus
Source: Alliance of Genome Resources disease annotations
Evidence codes: IEA electronic annotation

Associated genes (1):
- Cyc1 (cytochrome c-1): implicated via orthology, IEA based on CYC1 (Hsa)

Disease: mitochondrial complex III deficiency nuclear type 6
A mitochondrial complex III deficiency characterized by onset in early childhood of episodic acute lactic acidosis, ketoacidosis, and insulin-responsive hyperglycemia, usually associated with infection and that has material basis in homozygous mutation in the CYC1 gene on chromosome 8q24.
Identifier: DOID:0080115
Synonyms: CYC1-RELATED CONDITION; MC3DN6
Parent terms: is a mitochondrial complex III deficiency
